Organism: Mus musculus
Source: Alliance of Genome Resources disease annotations
Evidence codes: IEA electronic annotation

Associated genes (2):
- Dnaaf6 (dynein axonemal assembly factor 6): implicated via orthology, IEA based on DNAAF6 (Hsa)
- Dnaaf6rt (dynein axonemal assembly factor 6, retrotransposed): implicated via orthology, IEA based on DNAAF6 (Hsa)

Disease: primary ciliary dyskinesia 36
A primary ciliary dyskinesia characterized by absence of outer dynein arms, defects in inner dynein arms, chronic airway disease and recurrent sinopulmonary infections, male infertility, and laterality defects in about half of patients that has material basis in hemizygous mutation in the PIH1D3 gene on chromosome Xq22.3.
Identifier: DOID:0111850
Synonyms: CILD36; DNAAF6-RELATED CONDITION; primary ciliary dyskinesia 36, with or without situs inversus; X-linked primary ciliary dyskinesia 36
Parent terms: is a primary ciliary dyskinesia
